# Acyl chain remodelling of PE

Organism: Homo sapiens
Source: Harmonizome dataset Reactome Pathways 2014
Set type: pathway

Genes (23):
- LPCAT3 (lysophosphatidylcholine acyltransferase 3)
- LPCAT4 (lysophosphatidylcholine acyltransferase 4)
- MBOAT1 (membrane bound glycerophospholipid O-acyltransferase 1)
- MBOAT2 (membrane bound glycerophospholipid O-acyltransferase 2)
- PLA2G10 (phospholipase A2 group X)
- PLA2G12A (phospholipase A2 group XIIA)
- PLA2G1B (phospholipase A2 group IB)
- PLA2G2A (phospholipase A2 group IIA)
- PLA2G2D (phospholipase A2 group IID)
- PLA2G2E (phospholipase A2 group IIE)
- PLA2G2F (phospholipase A2 group IIF)
- PLA2G3 (phospholipase A2 group III)
- PLA2G4A (phospholipase A2 group IVA)
- PLA2G4B (phospholipase A2 group IVB)
- PLA2G4C (phospholipase A2 group IVC)
- PLA2G4D (phospholipase A2 group IVD)
- PLA2G4E (phospholipase A2 group IVE)
- PLA2G4F (phospholipase A2 group IVF)
- PLA2G5 (phospholipase A2 group V)
- PLA2G6 (phospholipase A2 group VI)
- PLAAT3 (phospholipase A and acyltransferase 3)
- PLBD1 (phospholipase B domain containing 1)
- PNPLA8 (patatin like domain 8, phospholipase A2)

Link: http://www.reactome.org/PathwayBrowser/#/R-HSA-1482839
